Gene list: SAFB
Species: Homo sapiens
Database: Harmonizome dataset Pathway Commons Protein-Protein Interactions
Description: scaffold attachment factor B. This gene encodes a DNA-binding protein which has high specificity for scaffold or matrix attachment region DNA elements (S/MAR DNA). This protein is thought to be involved in attaching the base of chromatin loops to the nuclear matrix but there is conflicting evidence as to whether this protein is a component of chromatin or a nuclear matrix protein. Scaffold attachment factors are a specific subset of nuclear matrix proteins (NMP) that specifically bind to S/MAR. The encoded protein is thought to serve as a molecular base to assemble a 'transcriptosome complex' in the vicinity of actively transcribed genes. It is involved in the regulation of heat shock protein 27 transcription, can act as an estrogen receptor co-repressor and is a candidate for breast tumorigenesis. This gene is arranged head-to-head with a similar gene whose product has the same functions. Multiple transcript variants encoding different isoforms have been found for this gene.[provided by RefSeq, Jan 2011] (NCBI Entrez Gene Database, 6294)
Link: http://www.ncbi.nlm.nih.gov/gene/6294
Set type: interacting protein
Association: protein-protein associations from low-throughput or high-throughput protein-protein interaction data
Measurement: association by data aggregation

Genes (569):
A2M, ABCC1, ABHD16A, ACAT1, ACIN1, ACTA2, ACTB, ACTBL2, AGO1, AGO2, AGO3, AHCY, AHSA1, AIFM1, AK2, ALB, ALDH1B1, ALDH3A2, AMPD1, ANAPC1, APOBEC3B, ATG13, ATG16L1, ATG3, ATG4A,
ATG4B, ATG7, ATP1A1, ATP5F1A, ATP5F1B, BAG4, BEND5, BUB3, C18orf32, C1QBP, CAD, CAPZB, CARM1, CBX3, CCT2, CCT3, CCT4, CCT5, CCT6A, CCT7, CCT8, CDC37, CDK1, CENPE, CENPF,
CFL1, CHD1, CHD3, CHTOP, CIZ1, CKB, CLINT1, CLK1, CLTC, CLTCL1, COPB1, CORO1B, CORO1C, COXFA4, CPAP, CPSF6, CSNK2A1, CSNK2A2, CSTA, CSTB, CTPS1, CUL3, CUL9, CYCS, CYP2C8,
DAP3, DARS1, DAZAP1, DDX1, DDX17, DDX20, DDX39B, DDX3X, DDX41, DDX5, DENND3, DFFA, DGAT2L7P, DHX15, DHX8, DHX9, DLAT, DLD, DNAJA1, DNAJA2, DNAJC10, DNAJC7, DOCK7, DOK1, DSG1,
DSP, DYNC1H1, DYNC1LI1, DYNLRB1, E2F1, EED, EEF1A1, EEF1A2, EEF1B2, EEF1D, EEF1G, EEF2, EFTUD2, EIF5A, EIF5A2, ELAVL1, ENO1, ENO2, EPPK1, EPRS1, ERH, ESR1, EWSR1, EXOSC2, F8,
FAM91A1, FARS2, FASN, FBXW11, FLG, FLG2, FLNA, FLNB, FLNC, FOXK1, FOXK2, FUS, FYCO1, GABARAP, GABARAPL2, GAPDH, GART, GCN1, GFAP, GGH, GLO1, GMDS, GMPS, GOLGA4, GPI,
GRB2, GRWD1, GSTP1, H1-2, H1-3, H2BC21, HACD3, HADHA, HADHB, HDAC3, HERC2, HNRNPA0, HNRNPA1, HNRNPA2B1, HNRNPA3, HNRNPAB, HNRNPC, HNRNPCL1, HNRNPD, HNRNPDL, HNRNPF, HNRNPH1, HNRNPH2, HNRNPH3, HNRNPK,
HNRNPL, HNRNPM, HNRNPR, HNRNPU, HNRNPUL1, HNRNPUL2, HSBP1, HSD17B10, HSP90AA1, HSP90AB1, HSP90AB2P, HSPA1B, HSPA1L, HSPA4, HSPA4L, HSPA5, HSPA6, HSPA7, HSPA8, HSPA9, HSPB1, HSPD1, HSPH1, HUWE1, IARS1,
IGF2BP1, IGKV4-1, IL7R, ILF2, ILF3, IQCB1, IQGAP2, IQSEC1, IRS4, JUP, KCNH2, KEAP1, KHDRBS1, KHDRBS2, KHSRP, KLHL12, KPNA2, KRT1, KRT10, KRT13, KRT14, KRT16, KRT2, KRT24, KRT27,
KRT5, KRT6C, KRT71, KRT75, KRT76, KRT77, KRT78, KRT9, KYAT3, LAMP2, LGALS3BP, LGR4, LMNA, LMNB1, LRRC47, LRRK2, LTV1, LUC7L2, MAP1A, MAP1B, MAP1LC3A, MAP1LC3B, MAP1LC3B2, MAP1S, MAP4,
MAP7D1, MARS1, MAT2A, MATR3, MCCC2, MCM3, MDH2, MIF, MKI67, MMP2, MOV10, MRPS11, MRPS14, MRPS22, MSH6, MTAP, MTHFD1, MTHFD1L, MYCBP2, MYH10, MYH9, MYL12A, MYL12B, MYL6, MYO1B,
NAP1L1, NAP1L4, NCOA5, NCOR1, NCSTN, NEK1, NFKB1, NIPSNAP1, NIPSNAP2, NME1, NONO, NOP53, NPM1, NRF1, NSMAF, NUCLEOLIN, NUDT1, NUDT21, NUMA1, NUP153, NUP210, NUP214, NUP50, NUP62, NUP88,
OAT, P3H1, PABPC1, PABPC4, PAICS, PARP1, PCMT1, PCNA, PDCD6, PDCD6IP, PDHB, PDIA6, PDXK, PEF1, PFN1, PHB1, PHB2, PHGDH, PIAS1, PIK3CG, PKM, PLEC, PLOD1, PLOD3, PLS3,
PML, PNN, POFUT2, POLR2A, POLR2G, PPA1, PPIA, PPP1CC, PPP2R1A, PRDX1, PRDX2, PRDX3, PRDX6, PRKAR1A, PRKAR2A, PRKCI, PRKDC, PRPF38B, PRPF39, PRPF6, PRPF8, PSMB5, PSMD2, PTBP1, PUF60,
PURA, RACK1, RALY, RANBP1, RANBP2, RASSF1, RASSF5, RB1, RB1CC1, RBBP4, RBBP6, RBBP7, RBM10, RBM12B, RBM14, RBM15, RBM15B, RBM22, RBM3, RBM39, RBMX, RBMXL2, RCBTB1, RCC2, RIF1,
RNPS1, RPA1, RPA2, RPL11, RPL12, RPL13, RPL13A, RPL14, RPL18, RPL18A, RPL21, RPL22, RPL23A, RPL24, RPL3, RPL31, RPL38, RPL4, RPL5, RPL6, RPL8, RPLP0, RPLP1, RPLP2, RPS13,
RPS14, RPS16, RPS17, RPS2, RPS20, RPS3, RPS4X, RPS8, RPS9, RPSA, RPTN, RRP1, RTCA, RTCB, RUVBL1, RUVBL2, S100A9, S1PR5, SACS, SAFB2, SAMHD1, SAP18, SDHA, SEC23A, SEC24B,
SEC24C, SEC61A1, SEPTIN7, SERBP1, SET, SF3A1, SF3A2, SF3A3, SF3B3, SFPQ, SHMT1, SLC16A1, SLC25A13, SLC25A3, SLC25A5, SLC25A6, SMARCC2, SMCR8, SMU1, SNRNP200, SNRPA, SNRPB, SNRPC, SNRPD1, SNRPD3,
SNRPE, SNRPG, SON, SPTAN1, SPTBN1, SQSTM1, SRBD1, SREK1, SRP9, SRPK1, SRPK3, SRPX, SRRM1, SRRM2, SRRT, SRSF1, SRSF10, SRSF2, SRSF3, SRSF4, SRSF5, SRSF6, SRSF7, SRSF9, SSB,
SSBP1, SSR4, SSRP1, STAU1, STK3, STK4, STRBP, SUMO1, SUMO2, SUMO3, SUPT16H, SURF4, SYNCRIP, TAF15, TARDBP, TBC1D2B, TBK1, TCF3, TCP1, TECR, TFG, TGM3, THOC6, THRAP3, TIA1,
TIAL1, TIMM50, TJP2, TMEM160, TMOD2, TMOD3, TMPO, TNRC6B, TP53, TP53BP1, TP63, TPBG, TPR, TRA2A, TRA2B, TRAP1, TRIM21, TRIM28, TRIM41, TRIM55, TRMT112, TTN, TUBA1C, TUBA3C, TUBA4A,
TUBB, TUBB1, TUBB2A, TUBB4B, TUFM, TXN, U2AF1, U2AF2, UACA, UBA52, UBC, UBE2L3, UPF2, USP39, USP45, UTP14A, VARS1, VASN, VCP, VIM, VTN, WDR48, XPNPEP3, XRCC5, XRCC6,
XRN2, YAE1, YBX1, YBX3, YLPM1, YWHAE, YWHAG, YWHAH, YWHAQ, YWHAZ, ZBTB4, ZC3H18, ZCCHC8, ZFR, ZNF207, ZNF326, ZNF638, ZNF676, ZRANB2
